Organism: Mus musculus
Source: miEAA, miRWalk GO mature

microRNAs (30):
- mmu-miR-124-3p
- mmu-miR-125b-5p
- mmu-miR-133a-3p
- mmu-miR-136-5p
- mmu-miR-137-3p
- mmu-miR-140-5p
- mmu-miR-146a-5p
- mmu-miR-153-3p
- mmu-miR-15a-5p
- mmu-miR-16-5p
- mmu-miR-17-5p
- mmu-miR-181a-5p
- mmu-miR-1a-3p
- mmu-miR-206-3p
- mmu-miR-223-3p
- mmu-miR-23b-3p
- mmu-miR-24-3p
- mmu-miR-26a-5p
- mmu-miR-27b-3p
- mmu-miR-297a-5p
- mmu-miR-324-3p
- mmu-miR-324-5p
- mmu-miR-326-3p
- mmu-miR-340-5p
- mmu-miR-34a-5p
- mmu-miR-363-3p
- mmu-miR-425-5p
- mmu-miR-466h-5p
- mmu-miR-7b-5p
- mmu-miR-9-5p

microRNA set: GO0001947 heart looping
